mitotic spindle organization (GO:0007052)
Caenorhabditis elegans, WormEnrichr library GO Biological Process GeneRIF

Set type: genes linked to the term through PubMed papers that mention both

Genes (21):
apr-1 aspm-1 chc-1 cmd-1 cyk-4 dhc-3 klp-15 klp-16 klp-18 klp-19 lin-5 mei-1 mei-2 pph-6 rack-1 sep-1 spd-1 txdc-9 zen-4 zyg-1 zyg-8
